# WAY-386518

Organism: Homo sapiens
Source: Probes & Drugs

Targets (15):
- ALDH1A1 (aldehyde dehydrogenase 1 family member A1): biochemical pActivity 4.5
- FFP: biochemical pActivity 4.55
- HPGD (15-hydroxyprostaglandin dehydrogenase): biochemical pActivity 4.65
- KDM4E (lysine demethylase 4E): biochemical pActivity 4.7
- KMT2A (lysine methyltransferase 2A): biochemical pActivity 5.0
- LMNA (lamin A/C): biochemical pActivity 6.45
- MAPT (microtubule associated protein tau): biochemical pActivity 5.15
- MEN1 (menin 1): biochemical pActivity 5.0
- NPC1 (NPC intracellular cholesterol transporter 1): biochemical pActivity 5.25
- NR0B1 (nuclear receptor subfamily 0 group B member 1): cellular pActivity 5.84
- POLB (DNA polymerase beta): biochemical pActivity 4.65
- RAB9A (RAB9A, member RAS oncogene family): biochemical pActivity 5.5
- RORC (RAR related orphan receptor C): biochemical pActivity 5.58
- SMN1 (survival of motor neuron 1, telomeric): biochemical pActivity 5.45
- TGR: biochemical pActivity 4.7
